# PMC7877913-elife-59629-supp1.xlsx-CG SO2SD rMSN 3 00-SON List 120 Out Of 723 SON

Organism: Homo sapiens
Source: Enrichr library Rummagene transcription factors
Set type: gene sets mined from supplementary tables of open-access papers
Resource: https://rummagene.com/

Genes (122):
H3-5, DICER1, BRAF, FGFR2, CCND2, H3C13, FH, SOX2, XPO1, DNMT3A, H3-3A, NRAS, MTOR, RAC1, PLCG1, FBXO11, KDM5C, USP8, SUZ12, BARD1, EED, ATR, PIK3CA, SMARCA4, BRIP1,
H3C15, SUFU, PTPN11, EGFR, NONO, IDH2, AKT1, MDM4, SMAD3, SRSF2, EIF1AY, MAX, FGFR3, MYD88, TRAF7, BCL6, ERBB3, ATM, EIF1AX, MDM2, RET, PPP2R1A, MAP2K1, GNAQ, RAF1,
FOXA1, JAK1, MPL, RAD21, TP53, RECQL4, CD79B, RHOA, CTNNB1, CEBPA, ERBB2, ETV6, HNF1A, KDM5A, SMO, POT1, TGFBR2, ESR1, SMC1A, ALK, RUNX1, SPOP, PIK3CB, CHEK2, NT5C2,
TCF12, NFE2L2, KEAP1, TSHR, TBX3, KIT, REL, ERBB4, PMS1, STAT5B, ETV1, HNRNPA2B1, MYCN, BRCA2, JAK2, POLE, EZH2, TBL1XR1, IDH1, NOTCH2, CDC73, AXIN2, H3C14, U2AF1, FOXL2,
HRAS, SF3B1, MAPK1, FBXW7, CUL3, NBN, KRAS, RARA, MED12, KLF4, CCNE1, PPP6C, FLT3, BIRC3, DDX3X, SMAD4, GNA11, KCNJ5, GATA2, BRCA1, GNAS, EP300

Study: PMC7877913
